SRPK1 (Homo sapiens): relations recorded in MSigDB transcription factor motif sets

SRPK1 has its expression controlled by AR; CEBPB; MYOD1; NRF1; TCF3.